Organism: Homo sapiens
Source: CellMarker 2.0
Tissue: Adipose tissue
Condition: normal

Marker genes (5):
- CD44 (CD44 molecule (IN blood group)): experiment (PMID 26621500)
- ENG (endoglin): experiment (PMID 26621500)
- GREM1 (gremlin 1, DAN family BMP antagonist): experiment (PMID 29938755)
- NT5E (5'-nucleotidase ecto): reported as CD73; experiment (PMID 26621500)
- THY1 (Thy-1 cell surface antigen): reported as CD90; experiment (PMID 26621500)

Cell type: Stromal cell, Adipose tissue
Cell Ontology: CL:0000499
Papers: Characterization of vasculogenic potential of human adipose-derived endothelial cells in a three-dimensional vascularized skin substitute. Pediatric surgery international 2015 (PMID 26621500) | Plasticity of human adipose-derived stem cells - relevance to tissue repair. The International journal of developmental biology 2018 (PMID 29938755)
